# alpha-1,2-mannosyltransferase activity

Organism: Schizosaccharomyces pombe
Source: Gene Ontology annotations
Aspect: molecular function
Evidence codes: IBA biological aspect of ancestor; IMP mutant phenotype

Catalysis of the transfer of a mannose residue to an oligosaccharide, forming an alpha-(1->2) linkage.

Genes annotated directly (1):
- omh1 (Golgi alpha-1,2-mannosyltransferase Omh1): enables, IMP PMID:19054127; IBA

Genes annotated directly: enables, IBA (8):
alg9, gpi10, omh2, omh3, omh4, omh5, omh6, smp3

Further genes annotated to more specific terms (1):
- alg11 (GDP-Man:Man3GlcNAc2-PP-Dol alpha-1,2-mannosyltransferase Alg11)

Identifier: GO:0000026
Parent terms: is a mannosyltransferase activity
Child terms with annotated genes: GDP-Man:Man(3)GlcNAc(2)-PP-Dol alpha-1,2-mannosyltransferase activity (1); dol-P-Man:Man(8)GlcNAc(2)-PP-Dol alpha-1,2-mannosyltransferase activity (1); dol-P-Man:Man(6)GlcNAc(2)-PP-Dol alpha-1,2-mannosyltransferase activity (1)
